Factor: THAP11 (THAP domain containing 11) (part 2 of 5)
Species: Homo sapiens
Database: GTRD 20.06
Method: at least one ChIP-seq meta-cluster of the factor in the promoter, -1000 to +100 bp from the transcription start site

Bound genes, continued:
ENSG00000268784, ENSG00000271335, RNU6-323P, UQCC6, TWF2-DT, ENSG00000257489, PCSK4, STRN3, TRAF1, GPR176, TUBG2, TAF9, MICA, RNU6-1276P, ENSG00000261886, PTPDC1, EZH1, SYNGR4, GGH, FKBP3, CDIN1, JPT2, CCNB1IP1, ODR4, APOC2,
TFIP11, NNT, NPEPPSP1, ATP11C, KPNA6, STAU2-AS1, ENSG00000244879, STAU1, AL132857.1, STMN1, IRF9, KNL1, MCM3AP, RBMX2, HIF1AN, AC079447.1, FLOT2, BRME1, SRPK1, AKAP2, PEX16, AGGF1, TRIM44, AP001619.1, SLC38A11,
TOMM7, POLR1A, HSD17B6, EMG1-1, ENSG00000230201, SNHG20, NDUFB5, ACP2, ENSG00000262728, CCDC137, DNPH1, ENSG00000206417, SLC9A3-OT1, MRPL24, SYTL1, EPAS1, TAF1D, HCCS-DT, HDGF, DIS3L2, FBXW8, PI4K2A, SCML1, DUS3L, RPS2P32,
SCGN, LYNX1, CIAO1, NIPA2, EIF2AK3-DT, EPHA2, GNA11, DNAL1, UBE3B, CENPO, DDB1, PEX3, YWHAH, ENSG00000258539, AP001107.2, SCAANT1, FOXJ1, AL662791.1, ZBTB1, ADPRHL1, MRS2, POLR1H, MYO18A, PKNOX1, ANKRD52,
EXOSC8, FAM86JP, WAPL, PIBF1, MCCC1, GSDMD, CHMP1A, LDHA, TBL1X, RASSF8-AS1, ENSG00000255236, WDR62, LAP3, ENSG00000140650, NCEH1, TUFM, VSIG10, ENSG00000272525, FRAT2, TMEM131, TMEM245, CCDC90B, LRRC8A, ENSG00000256377, TDP1,
CFAP65-AS1, TMEM115, DCAF1, MIEN1, PASK, KRT10, ZMIZ2, HHATL, AC010487.3, CDS1, ENSG00000277782, SUMF2, ZNF577, MED10, ENSG00000281808, UBA6, HNF4A, TBC1D8, SOCS4, NFE2L1, AC073655.1, DRC7, MFAP1, AL353771.1, AL355075.4,
METTL23, ANO9, NEK10, HCG15, IMPACT, AL138831.1, MRPS14, PTP4A1, FAM151B, FRRS1, AGAP1, PIK3R5, MYOM3, GPAT4, LOC102724023, PRR4, ALDOC, STAP2, AMD1, RGS12, ANXA4, ATG16L2, APPL1, CCDC107, AL355870.1,
AC133550.3, DNAJB11, PSMG2, EIF3F, ENSG00000224366, GTF2H3, GNRHR2, MVB12A, FMO4, TIGD6, TTLL11, TMEM69, ENSG00000279691, CDC16, DESI1, MRPL27, MITF, TSPAN10, SELENOO, AL117379.1, UPF1, ZNF821, PTPRN, LOC101926907, ZNF658,
TTF1, UPF2, CRYBG3, KEAP1, LINC01572, SNRPN, POLR3B, C9orf163, SLC36A1, VTI1B, POLL, RNF149, TEX19, PPP2CB, LOC729732, CDC23, CCDC24, KRIT1, PLEKHM3, DCLRE1C, ENSG00000259595, KIAA1328, DNMT1, TTL, AC108868.2,
SEPSECS, AC007834.1, PEX11B, RAD51C, DGCR6L, MIR7-3, KLHL9, NARF-AS2, STC2, SUB1, ENSG00000176222, ATRX, TMEM150B, MBLAC2, ZBTB37, SLC25A32, ENSG00000254762, DVL3, ENSG00000225806, TPM3P9, BSN-DT, ZNF335, LINC02610, MAPT, ENSG00000164053,
EXOC3L4, APOC3, PANK2, KCTD6, H1-9P, SPACA6, ENSG00000261420, AC105137.2, AHSA1, ENSG00000256825, FAM222A, ZNF599, DOP1B, H2AC4, LUC7L3, MT-TN, UBE2Q2P6, KIF11, ZNF581, HNRNPH1, TBC1D23, NAP1L4, CDC26, MACROH2A2, AC002310.4,
BCDIN3D, MAK16, RORC, BFAR, SPIN3, PUS10, SNU13, NEK11, EMID1, CCDC163, SRSF9, KLF16, RARS2, USP27X-DT, RNF185, UBE2A, NDUFB7, TBCB, ZNF439, PCID2, IGFALS, NUDT5, NPRL2, KCTD21, SUPT3H,
PXT1, KPNA1, ENSG00000167807, ARSF, C2CD4C, AL080276.2, COMMD1, COQ6, FEZ2, LDAH, FCHSD2, ENSG00000203441, GMFG, FASTKD4, ENSG00000169093, URB2, GEMIN6, LIMA1, SEMA4C, AC092675.2, XPO4, ENSG00000223349, ULBP1, MAPK8IP3, TMA16,
CACUL1, MAP3K9, BZW1, HMGN4, ENSG00000243479, ACAD10, LCDR, PPCS, SLC30A7, ENSG00000283619, C10orf143, RPPH1, ENSG00000267191, FLII, GUF1, NR2C1, COPS9, ENSG00000256407, ARHGAP17, MUC1, IMPDH2, TOMM70, RBM12B-DT, NFXL1, TMEM161A,
RGS14, FRA10AC1, TWNK, CKLF, GHET1, REEP5, TMEM11-DT, TMED4, LOC101928796, TAF7, ENSG00000116957, FIS1, CBLB, DAGLA, SDCBP, ABCD4, DRC9, PMF1, AC009269.5, RNF130, GCSH, IDH1, TCTN2, GFER, TBC1D22B,
MAP3K9-DT, ENSG00000279799, MRGPRG-AS1, USP15, QSOX1, SRD5A1, TRMT10C, NCK1, GATAD2B, KLRG1, POLE, HAUS5-DT, AC099524.1, SHMT1, EPOR, CYP4V2, NDUFB6, FGD5-AS1, NUTM1, UQCRC1, ADRA2A, TTC23, SLC38A7, ADAR, CATSPER1,
PRR14, PAM, PKDCC, TMEM187, ARHGAP25, HES1, AURKA, SVOP, LGALS3BP, STOX2, RFXANK, MMAB, ENSG00000221990, TNFRSF21, PELP1-DT, PLPP7, RBPJ, STXBP5, VAMP7, ZFPL1, CENPP, TLE4, STK11IP, ENSG00000251161, ZNF862,
IQGAP3, ID1, TUBA1C, MAP3K5, CLDN15, GPHRB, ENSG00000214999, NUFIP1, CRTAP, PRKAA1, TMEM41B, PIDD1, PCLO, SNRPE, SLC35A5, ENSG00000255992, SERAC1, PRPF31, LPXN, FTSJ1, MORF4L2, CNPY4, SNORA13, ZNF555, HPR,
ADNP, GSAP, RIMOC1, PSKH1, GSTK1, ZNF668, NEDD4L, TIMM10, FAAH2, ARPC4-TTLL3, CENPX, ROGDI, DSN1, CMC2, PIGO, ENSG00000246898, BBS10, TGILR, SRPRB, HMGA1, DPYSL5, VMA12, KDM2A, ENSG00000279539, ENSG00000255292,
PIK3IP1, ZNF865, LINC02028, AL031848.1, RPL36A-HNRNPH2, SPATA12, MFSD8, AKR1C3, GPR17, CCDC15, BIN1, SMLR1, RNA5SP137, ZMAT3, MED22, SETD5, TCAM1P, LINC02288, CILK1, ADAT1, STARD7, OST4, SLC12A2-DT, NEURL3, WDR24,
ENSG00000182621, EFNA1, TOGARAM2, RANBP3, C11orf98, PHTF2, GSR, AC027307.1, AC010336.1, GTF2A2, DRC3, REEP4, PCAT19, TMBIM1, DENND5A, AHDC1, NKD1, DLG5, RAD51-AS1, TRIP10, ATP5MC1, MTRES1, UBAP2L, PTRH1, IFT140,
SMC2, TMEM38A, KIF4A, EEF1A1, ENSG00000166272, MECR, PAK4, NEU4, PLK3, FAM76A, JRK, HYAL4, ENSG00000253917, NXPH3, COG3, SLC25A45, CFAP119, TET3, SRP72, NUDT21, LHX3, SCAF4, SRGAP3, PIK3CB, IFT46,
PSMA4, NUF2, ZNF529-AS1, ESYT3, MRPS2, RNF141, NUTM2B-AS1, ZNF248, ENSG00000273004, SDF2, TMCO6, ACAP2, ANAPC7, CBS, NLRP12, OTUD4, CYTH1, RIC8B, ZMYM5, ZNF684, CCDC9B, MBTPS2, MANSC1, SNHG5, ZNF566-AS1,
RNU6-678P, RRM1, PTS, LINC01844, ZDHHC14, SLC2A9-AS1, ARRDC2, NME6, ENSG00000255517, TADA3, SOS2, SYS1-DBNDD2, GOLGA1, AC012313.9, COASY, AMBRA1, LINC01607, JAK3, INTS2, ENSG00000220347, PMM1, MAT2A, BHLHA15, ENSG00000268230, ANKRD36C,
DNAAF10, DALRD3, OGFOD2, KIF20A, RBM42, UTP18, SWT1, MATR3, OSER1-DT, AC131235.3, ENSG00000279259, CDHR2, MICU2, ENSG00000277602, PLA2G6, DDX39B-AS1, ZFYVE9, KLHL26, LRRCC1, ZBTB44-DT, PKD2, ERLEC1, MIR4754, AC115618.1, SLC6A8,
AC104506.1, HRAS, UFL1, NR1H2, MICOS13, ENSG00000181741, ENSG00000263934, POM121L2, DLG2, ENSG00000205534, NDUFS3, MIR3678, RPP21, SKA1, WNK1, ENSG00000272502, GOSR2, ENSG00000263293, FAM156A, THEM4, ZNF418, GFUS, POLE3, MYO9A, BCORL1,
MICU1, NUDT16L1, RPL9P14, ANO10, SKIDA1, ENSG00000265257, PTPN23, N4BP2L2, BACE1, SIRT2, MAD1L1, STEAP2, C7orf57, THAP10, RNU6-433P, CNKSR1, FHL1P1, ENSG00000231294, SNRPB, NUBP2, ARHGAP45, ARPC4, ERI2, UGGT2, SPECC1,
NCK1-DT, ZFP69, CLUL1, ZNF33B, MAP2K7, SUSD6, PRXL2B, CCDC124, ENSG00000268173, CCDC97, STUB1, MRPS31P5, PNPO, CCDC127, AJ009632.2, MIR210HG, CBY1, AIRIM, CLEC16A, ACTR2, PPFIA3, CDAN1, TLR9, TTC23L-AS1, PGAP3,
RPL18A, PFN4, EIF4ENIF1, OGFOD3, PWWP2B, STIM1, FAM185A, PSMD11, SSNA1, TEAD3, RPS5, MBNL1, ZNF696, RN7SL2, RNU6-1, TAS2R18P, MAP1LC3B, PIGX, LAPTM4A, PDZK1, B4GALT4, COL9A2, PJVK, ZNF234, TMEM186,
EDEM3, ENSG00000228015, CDCA5, NOTCH2P1, STAG3L5P, PIK3C2A, GIHCG, SNORA50C, AC120024.1, VARS2, GPT, CCDC144CP, B9D1, GCLC, BMP4, PPAN, RTN4, EEF1A1P23, ATP5PF, ARL6, SRSF4, BUD13-DT, ZNF667, TBC1D12, RNU5A-1,
ENSG00000223473, AL033528.2, NBPF9, CAPRIN1, ZNF616, RAB35-AS1, TBC1D2B, CENPN, EEF2KMT, YJU2, CCDC40, ASCC2, AC010327.5, COPB2-DT, MIR5188, PEX39, NKIRAS2, RPL10, UBL7-DT, SLAIN2, PARS2, SEC22B, AC015795.1, ADRM1, LAMTOR3,
MAP1S, SPTLC1, ENSG00000229388, ENSG00000200084, R3HDM2-DT, SLX9, SNRPD1, ZNF768, YWHAQ, TMC8, MLX, COQ3, EIF3G, YBEY, HYAL3, RASD1, SIKE1, CBLN3, UROS, RPS3, SNORD25, PEMT, UBIAD1, PDE8A, AC015917.2,
CCNI, RNF214, COQ7, ACSM5, FN3KRP, ENSG00000243024, RRAGC-DT, LY6G5C, MAPKBP1, ZNF561, AC004771.3, ENSG00000269749, VPS33B, PTRHD1, RWDD2B, COQ7-DT, PUM3, NRSN2, EMILIN2, AC018553.2, CEP104, H2AC7, ADCK1, ZNF770, PTDSS1,
DDX19B, NKIRAS1, RPA2, ENSG00000279865, ENSG00000213888, ZNF20, RBM19, PIK3R2, MSMP, NOL4, NPPA-AS1, ENSG00000278952, OTOP2, ENSG00000282870, LOC124906892, WRAP53, EDC4, C3orf52, MED26, AL132712.1, PLEKHA1, ZG16B, VESTAR, CHPF2, ASIP,
STAG3L4, CEPT1, TARS1, TPD52L1, CFAP69, PHC3, METTL4, MED6, ARMC8, SIRT1, ENSG00000213297, GDF9, FBXL5, GRIK4, SCFD2, TMEM179B, GPALPP1, AC087392.5, WEE1, PPM1F, RNF5, PGBD2, MIR6790, RPL4, LINC00652,
IFITM3, GPANK1, ENSG00000239828, CAPS2, HARS1, RPS15, CCZ1B, METTL9, SRRD, KANSL3, MTIF2, ECD, ENSG00000272662, NECTIN3, RPL13, TULP2, ATP6AP1, GET3, TFB2M, RIBC1, APMAP, PRRC2A, ZFP91, AL049597.2, JDP2,
TCP1, ARFGAP2, GNL2, APTX, C14orf93, LMAN1L, AC142472.1, ZNF280D, CNNM4, FBXO9, C1S, PDLIM7, PLIN5, ENSG00000268186, PYM1, SNRPD2, FAM120AOS, FBXO10, CLINT1, CGRRF1, KANSL2, SMN2, MAPK1, ENSG00000267140, PGM1,
ENTR1, SIX5, IFT54, ENSG00000254692, AL583722.2, DCAF8, AC005523.1, EPM2AIP1, ADGRB3, RESP18, NBR1, YIPF5, UEVLD, VCPKMT, CTNNA1, MGAT1, SMG7, IRAK4, BPNT2, ENSG00000245694, ASXL2, ATAD2, SYT17, PPARGC1A, ZBTB6,
TTBK2, NEDD8, ZNF468, AL360270.3, MARCHF8, RCL1, MYG1, CPE, ULK4, KCTD20, PDPR2P, FAM237A, EFL1, UQCRC2, RFC2, ENSG00000248503, AL117378.2, PRMT6, MATK, ENSG00000269388, ENSG00000279609, ABCA17P, NUBPL, TRNP1, PPP1R3E,
CDC34, GSTZ1, ENSG00000251151, PREPL, ATAT1, ZFAND2A-DT, LINC01623, ENSG00000260342, ATF7-NPFF, SSTR5, CPB2, CIB4, PEF1, G3BP1, ATF6B, CASP8, DAAM1, FAM91A1, POFUT2, NUP107, UXT, MED19, SCNN1A, PPM1J, PLLP,
GATA6-AS1, SIPA1, AC084082.1, CAGE1, MVB12B, MXD4, MTUS1-DT, EXOSC1, PSMD2, NDUFA5, CELSR3, DNAJB2, AL050320.1, RNASET2, SPART-AS1, CCNQ, TPGS1, ARID4B, SERP1, STX4, PAFAH2, UBE3D, SYBU, AC068831.6, RAD51B,
MAN1B1, PRADC1, NACC1, AC145285.2, RAB4A-AS1, POMK, STXBP3, GET4, AC084125.1, PNRC1-DT, ATG4C, CHM, TRIM33, TMEM106B, ENSG00000283590, PAN2, MAGI1-IT1, AP2S1, SPATA41, NECAP1, PLEKHA8P1, MTG2, ICAM1, TYW3, ENSG00000269110,
CHAC2, NACC2, ALG1L1P, CD27-AS1, TEX264, STRBP, ZMYND11, EOGT, ATP6V1E1, ELAC2, PGBD1, REXO2, RABGAP1, BX323046.1, ENSG00000267518, CFAP97, ENSG00000227775, PIGB, ENSG00000170919, TMEM259, JMJD7-PLA2G4B, ZBED8, OSCP1, H1-10, MPST,
ZNF165, CRIP1, ALG1L9P, YOD1, ENSG00000257808, ABT1, ENSG00000269307, NFE2L1-DT, FNIP1, PLSCR1, ENSG00000224467, ZNF775, KDM3A, AJ003147.1, ENSG00000275944, CERS2, SDHA, ZNF507, AAR2, ABCC12, GNPNAT1, HAGH, EFR3A, RGPD8, SLC16A1,
MRPS5, HEXIM2, NCAPD3, TMSB10, RSRC2, ENSG00000258665, RNASE11, NBPF3, LBHD1, BRD9, SNHG3, RPL31, GLI4, PARP16, CMPK1, SEC31A, CEMP1, ENSG00000261002, CUL9, KHK, CTTNBP2NL, MED12, SLC6A12, MATCAP1, MIR7973-1,
APOA2, COX17, CDKAL1, KIAA0319L, ATP1B1, COPS8, AC093752.2, SRRM2-AS1, ENSG00000231584, ZFAND3, NCOA4, PDCD6, SLF2, NUDT2, ENSG00000267340, PPP1R3D, AC026691.1, IKZF4, ENSG00000258999, SMYD5, PHETA1, HPS6, FLT3LG, DROSHA, TMEM219,
RAD18, LACTB, SNRPD3, CAMTA2, ZNF256, RB1-DT, ZNF354A, EML6, RTL8C, SMPD4BP, BBS7, CBLL1, RLF, SLC71A2, RMP64, DUSP12, CCT8, C1orf53, SFXN5, GATC, AURKAIP1, RPL35AP17, MIR548H2, SEC24B-AS1, TNFRSF10C,
VPS29, PJA1, SPTY2D1, SPEG, IL12A-AS1, SNHG16, HGFAC, IL13RA1, MT-CO3, UFD1, ZNF614, WEE2-AS1, AC005920.4, AC073283.2, TMEM82, MPZL3, MCM10, YY1AP1, KLB, WASHC5, GOLGA8B, UBE2L3, AC009720.1, AMN, TBL2,
AC099508.1, WDR70, PCBP2, OS9, RSU1, POLR3D, AC100778.2, RHOBTB3, ENSG00000237193, CLIC4, PTK2, SLC7A6, ENSG00000229273, ABRAXAS2, AC015849.2, MTFP1, NECAP2, AC097641.2, C11orf52, DCTN6-DT, HNRNPF, REXO1, GUSB, LRIG1, RBKS,
RIOK2, PLAUR, MIR6781, ZNF445, FGG, AC016405.2, ENSG00000215790, MT-ND6, POLD1, LOC107984643, RUFY2, EOLA2, NGDN, ENSG00000198211, CGB2, FIP1L1, COPS8-DT, SPATA24, PRPF8, LMLN, ZSCAN16, TTC24, GTF3C5, PSMG4, C9orf72,
NDEL1, TTC36-AS1, SNX19, SLC71A1, ARRB2, UBR7, MAGI1, CDC5L, AC022144.1, SLC25A23, ENSG00000231170, CCDC85C, MRPL52, ARHGAP21, GLG1, ENSG00000231991, CENPS, ZBTB9, ALDH1B1, USP33, CCNC, GOLGA3, FSTL3, FMO5, UBA52,
AC005696.1, LOC101929566, AL390294.1, RNPC3-DT, SAT1, ENO3, ENSG00000213946, AC067930.1, FLNA, PRMT2IP, MAF, EZR, WASHC4, SLC75A1, TK1, UBR4, RPL26L1-AS1, ZNF331, AP1G1, YTHDC2, NKAIN4, SCFD1, PHTF1, STT3B, PRR29,
PSMD10, TMUB2, RAB3C, METTL18, RBAK-RBAKDN, SLC25A27, ENSG00000280194, POLR2J, COMMD7, BANF1, ENSG00000282827, ENSG00000268858, CDIPT, AP3B1, NPTX1, MAGI2, ULK3, SRSF1, C5orf47, RPSAP31, CREBBP, SPRY2, ENSG00000260678, THYN1, MAP3K12,
OSCAR, LSM5, EMC4, CCDC6, ENSG00000266904, XYLB, UBFD1, UBE2V1P4, ISY1-RAB43, LINC03014, MFSD1, EMC7, ANKRA2, MRPS16, ETNK1, ZNF443, HERPUD1, ZNF493, PEBP1, RDH14, INTS6L, TICRR, MISP3, ZNF638, KIF20B,
GADD45B, AC134772.1, ZNF570, RCAN3, LINC01276, DNAJC27-AS1, DIS3L-AS1, SLC7A6OS, MRPL43, HGS, BPGM, GPRC5C, CCDC57, AP000894.4, HNRNPH2, GPR39, PRKRIP1, POLRMT, EIF5B, ZC4H2, GBA1, CAP1, ENSG00000272896, SNX3, HIF1A,
PPP1R2, HMOX1, CCDC9, ZNF774, PNPLA2, NFATC2IP, CDK18, RASSF8, ENSG00000276089, CFAP96, CEP68, RRP9, S100A1, MRPL35, AC010504.1, C1orf35, EFCAB13, RPL30, SNX9, HDAC8, TMEM33, KMT2E, ENSG00000111780, MFAP3, RDH10-AS1,
LINC01770, ZNRF2, EMC1, ENSG00000263627, PPM1B, RANBP9, MIR3180-5, PHOSPHO2, TECPR2, AKAP8, LSR, RPP25L, GSTM2, CPEB3, LINC01852, IFT22, AL392172.1, KBTBD11-OT1, N4BP1, RNVU1-6, RGN, LINC01145, TOR1AIP1, CD163L1, SOX18,
LINC02762, PSMA5, NEK9, ENSG00000227671, ENSG00000267532, RAB2B, ZNF805, APEX2, TMUB1, PON2, GFI1, SELENOW, FUT1, ENSG00000277830, PPP1R14B, DBIL5P, TMEM179, TRPC4AP, OPN3, BRI3, ENSG00000231304, GNG4, ENSG00000279983, SELENOP, AC002470.1,
ENSG00000260702, NUTF2, ZC3H7B, USP40, SRRM2, MSRA, DCAF11, AP003031.1, ENSG00000269038, SLC7A5, RHBG, TUBG1, RASSF1-AS1, NECTIN2, ENSG00000280211, DARS1, LIN7C, H3-3B, E2F6, ZNF649, BIRC5, CRYBB2P1, WDPCP, FAM234A, TFB1M,
PLEKHM1P1, PRRT3-AS1, RNASEK-C17orf49, RILPL1, TJP2, CYB5R4, PPP1R3F, SLC2A4RG, ZMAT5, RSL1D1, ENSG00000258311, MRPL21, ID2-AS1, FAM234B, DSP, AC021549.1, HNRNPA2B1, TXN2, SNORA17A, CALCOCO1, ENSG00000216331, HSF2BP, SCRN2, P3H3, ENSG00000253618,
PPP1R35, ENSG00000242242, RBM25, TNFAIP1, INTS10, TBC1D22A, ARIH1, HM13, TCTN3, ENSG00000229582, TOB2, ZDHHC7, C2CD3, SERPINF1, ZNF205, NUDT19, ENSG00000261884, LRRC51, ZBTB20-AS4, JRKL, GRINA, MRPL46, TAF6L, SHF, LSM10,
ENSG00000248275, SOCS3, NT5DC4, DPY19L3-DT, ENSG00000230091, ANKAR, DHCR7-DT, FAM88B, FZD5, WHR1, MYO5A, CITED1, TBC1D14, USE1, MERTK, CSTB, RPRD2, COMMD2, SLC22A31, AC126773.6, PLEKHH3, SFT2D3, TP53BP2, ENSG00000279283, ANAPC15,
C2CD2, TGFBR3, PLIN2, PEX11A, PPTC7, IDH3B, SLC4A8-AS1, ENSG00000206168, CENPU, AKT2, PIK3CA-DT, MIB2, TTC39A, IFT20, MPDZ, SPOCD1, SELENOM, SEMA6A, METTL14, SH2B1, TFPT, MAIP1, POP5, POMGNT2, NPAS1,
HIVEP2, ATP5PD, AL137856.1, TFPI, WASHC2FP, ARHGAP29-AS1, LIMD2, PLD3, AC124276.1, LOC105370103, EEF1D, CRTC2, SDAD1, ZNF26, ENSG00000248821, SF3B2, DCXR-DT, RPF1, DEPDC5, CCDC12, ALKBH8, PHF6, SNORA14B, SALL4, TPRA1,
OGFR, PIN4, PARK7, SRSF3, COPZ1, CNOT4, MLXIPL, TERC, DYNLT3, VKORC1, MIR4672, PTPRH, LEMD2, FAM135A, C19orf47, DLX4, TVP23C-CDRT4, TMCC1, LAS1L, DNAJC5, CAMK2B, ACAP3, ZNF345, CSTF2T, RN7SL346P,
PDHX, SLC38A2, RIOK3, B3GNT3, PSMD5, RABGEF1, NQO1, FAM174A, AGT, TNNT2, ABHD16A, NR2F2, ENSG00000260219, TNS1, RFK, PRUNE1, RGS5, DYNC2I2, NF2, BLTP2, WDSUB1, PSMB4, LIPT2, ENSG00000266302, ZNF419,
OXA1L-DT, ENSG00000225511, CCDC134, ETNK1-DT, FAT4, ENSG00000239969, ENSG00000281311, ENSG00000244036, NPAT, SAE1, SGPL1, FUT6, AC011005.4, ITFG1, ZNF836, ZFYVE19, SRP14-DT, ACP6, ZDHHC21, DPH3, ENSG00000257155, SMPD4, GSKIP, CCDC43, EPM2A,
MDH2, HMG20B, FAM27C, RHEX, DENND6A-DT, AC106028.2, MAP2K6, UBAC2, MFN2, STEAP1, ZNF136, ZNF565, ODAD3, ENSG00000267360, AC009812.1, MRPL16, DTWD1, AC013549.3, ENSG00000228801, UBAP1, COX8A, CCNA2, FZD9, DOT1L, FER,
ARHGDIA, DSCC1, LERFS, COPG2, ENSG00000257839, THBS3, ADCY6, TSLIG3C, LANCL1, RAB18, MAP2K5-DT, PCNX3, CD80, WAPL-DT, MRPL50, ZNF2, LINC02522, ARF3, PIGA, EED, AL499627.1, TMEM175, CCDC150, SNORA24B, CMTM4,
LOC105376805, TSG101, SBDSP1, ENSG00000259474, BCL2L13, SLC36A4, PFKFB3, VGLL4, NDUFV2, TAF15, STX8, EFTUD2, SIGIRR, FBLL1, MAP3K2, SFT2D2, HIGD2A, LRP6, AC025048.1, CNOT11, AL031274.1, JARID2-AS1, NOL7, RWDD1, GCN1,
ZNF436, RABL2B, PHOSPHO1, AL008635.1, GLMP, ENSG00000227482, NDUFAF1, ANKZF1, FAM168A, TNKS2, PXYLP1, HASPIN, HDAC1, CZIB-DT, AC100791.2, AC118755.2, ZNF56P, KBTBD6-DT, ACSL6-AS1, ZNF620, CEP164, NVL, PABPC1, PRKAR2A, ENSG00000259827,
ZNF440, AC091133.3, AC093512.1, ADAT3, DCTN6, CLGN, C1orf74, ENSG00000256594, ENSG00000224896, HAUS7, CYREN, EXD2, C10orf95-AS1, RMI2, LINC01639, GFOD3P, SLC13A5, B4GALT2, LOC283683, DCAF7, GABARAP, RXFP3, YTHDC1, DEPDC1B, RIN1,
SLC25A10, USP20, GPR35, PPIP5K2, PAXBP1, DIDO1, CEP57L1, ENSG00000242337, CSTF3, RWDD4, RRAGB, YKT6, PCGF6, PSME4, AC025437.4, GTF3C6, WDR91, RNF31, ENSG00000278200, CEP131, MRPL10, CSNK2A1, ENSG00000244255, MXI1, LUCAT1,
H2AC8, ANKS1A, SETD9, ENSG00000260735, KDM1A, ZNF425, TMT1B, GS1-204I12.4, OPRM1, MDH1B, AC008686.1, BMS1, TXNL1, SS18L1, ENSG00000253196, FBXO36, SPIDR, ENSG00000197670, CCDC7, TSLIG3B, NUP188, YPEL3, LAMP3, PHF3, SKA3,
ZNF629, PRKCZ-DT, PPP1R12C, RNF213, RWDD3-DT, ZNF606, TTC9C, SDHD, MUL1, HEY2-AS1, RAB1A, FKBPL, ENSG00000260493, MAU2, FARP1, ENSG00000229539, LRP4-AS1, ENSG00000237525, SYT5, ENSG00000279140, ENSG00000270344, MRPS12, ENSG00000255568, MOSMO, NCAPG2,
MTHFD2, PRAF2, DUSP7, ENSG00000267179, EBLN3P, SACK1E, SPOP, LOC102724087, NDUFA10, NFRKB, HK2-DT, CLTB, MPHOSPH6, CHST12, KIF22, SIAH2, DPP3, ZFP37, ST6GALNAC4, PLEKHO2, RTCB, HDLBP, SHPK, HMGB3P22, LRCH3,
ENSG00000279407, AL136115.1, ACY1, RAB37, MIR9-3HG, PPP2R3C, GDF15, CCDC30, RMDN3, CCER1, STK4, BIRC6, ERC1, CDC20, SIPA1L3, PFKFB2, LINC02175, ACSF3, NUP88, YPEL1, EEA1, AC012615.4, RADX, CFAP53, CHST11,
TRIP13, UNG, PPWD1, MCRIP1, PHF19, RBMS1, PHLDB1, ENSG00000232022, PRDM15, ARLN, FADD, HP1BP3, ROMO1, PABPN1, ARHGAP27, IL18R1, SLC8A2, EVA1B, OGG1, ENSG00000228624, LINC00853, CPAP, ENSG00000271855, DRG1, SEC23B,
ARF5, TRIM47, ENSG00000257303, ERN1, KCNK12, DHRS2, FOXK2, NLK, LINC00863, CASTOR2, LINC02093, FBXO21, ARL16, KCTD8, PIGP, RNF7, CEP112, ZDHHC16, HAUS8, AKTIP, MAP4K1, RPS17, HIPK2, AL109811.4, FANK1,
ENSG00000227110, IPO8, ENSG00000267036, TOR1A, AC114956.3, AL139099.4, TOR1AIP2, PNPLA4, ATPAF1, MLF1-DT, NELFE, MIR933, STK40, PCNT, SLC18B1, PCNX4-DT, SASS6, SSR3, NQO1-DT, MBD6, CHURC1, RNU6-745P, KIF18A, LRRIQ3, GTF2H1,
KLHL20, SNORD46, GGA2, GPR160, ARL13B, BECN1, AC020922.4, ZNF546, ENSG00000230310, OGDH, RTKN2, ENSG00000144455, RPP38-DT, HARBI1, C4BPA, TOP6BL, EXOSC3, MT-RNR2, RIPK4, ENSG00000259788, RPN1, EHMT1, ELOVL7, ENSG00000273189, NUP93-DT,
RMDN2, COG6, MELK, C1GALT1C1, IFTAP, SNX25, SMIM15, CHIC2, TMEM223, ANKIB1, HCG25, CALM1, ENSG00000268750, VNN3P, TMCO1, ENSG00000236677, STX18, GRK5, RPAP3, RAB32, ZNF316, LAMP1, PYURF, BCS1L, R3HDM2,
LCLAT1, ZNF747, TRAPPC5, SNX30-DT, STK4-DT, TCF19, SP100, ENSG00000158169, MELTF, GOLT1B, ZNF35, TXNDC17, ZNF566, DOCK7-DT, LINC02709, GINS1, DHX16, ZNF674-AS1, ARHGEF37, FAM111A, MRPL44, MDN1, NAGPA, LMBR1L, MINCR,
ABR, F2RL1, RPE, ESYT1, USP48, LFNG, UBL5, FST, ZNF548, TPP1, WDR47, ZNF778-DT, SNORD118, UBE2Q1, TPRN, SCAF11, MIR4716, WASHC2A, NOMO1, PPP6C, ENSG00000279048, FSD1L, YPEL5, C8G, MANCR,
AL163953.1, LOC105369187, ZBTB42, SATB1, AC133552.5, ENSG00000233975, H1-0, P4HA1, SIGMAR1, CCDC88B, ENTREP3, EAPP, MIR527, SUV39H1, RPS10-NUDT3, AL160313.1, HAUS1, ALKBH3-AS1, TUBA1B, CCDC74B, HSPA1L, LIN28B, ENSG00000227790, MYORG, ATG13,
REXO5, ITPR1, ENSG00000272273, CS, SYVN1, RPS13, CPPED1, SNRPA, LINC03146, PBK, HYOU1, RPL23AP85, NUDT22, ARF4, PCDHB16, AC009133.4, MDC1, KIAA0586, ENSG00000253320, SCGB2A2, HSBP1L1, ABHD13, GPAT3, VAMP2, ENSG00000215447,
TGFA, C10orf88, PEAK1, ANAPC10, ZSCAN5A, PRIMPOL, ZNF799, FBXL17, IREB2, POLR2D, ENSG00000213999, EYA3, CLPTM1, MCL1, PHLPP1, CDC45, CC2D2B, RNPS1, ETFDH, KMT2A, TTLL13, ATG3, SAMD13, NAB1, RNF166,
MRTFA, LNX2, MASP1, MT-TM, SHMT2, LETM1, MAP4, COL6A4P1, ENSG00000166848, NUP54, FOXO3, BRK1, NPRL3, KBTBD7, LOC100288637, ZBTB17, DCP1A, INCENP, H2AC15, RARG, ENSG00000258465, TLE1-DT, ENSG00000236527, EPC1-AS1, PHKB,
SKP2, MIR4733, SPCS3, DNM1P46, LOC101929657, ST3GAL3, ZNF155, CUL5, ENSG00000213486, NUP93, AL592295.4, AKAP17A, WASHC2C, ENSG00000255508, TALDO1, SERPINB6, DLGAP1-AS6, MARF1, ZSWIM8, CSNK1G3, CGN, RPUSD3, LOC100287290, TRIM16, GTF2IP12,
CIAPIN1, SFPQ, ASB7, NAA50, ENSG00000258384, PDGFD, MCPH1-DT, AP4E1, HSPA5, ENSG00000231533, CCDC38, UNK, DLST, PGRMC1, MFSD11, KAT6B, POFUT3, THUMPD2, COX10-DT, ZNF622, MIR3180-4, CYB5D1, UBE4B, EBNA1BP2, AC145285.3,
SMPD1, ENSG00000276141, VKORC1L1, TRIM35, RER1, COMMD8, OSTM1, DEDD2, AC010761.5, USF2, ZNF473, KCTD17, SERBP1, ZFP90, DACT3, SPTAN1, BTG1, PGRMC2, LRRC37A15P, AC011466.1, POLR2B, SNX11, ZNF613, ZSCAN5A-AS1, RRP7BP,
ASAH1, ZNF263, LINC01730, SDK1, MOB3A, RRP7A, PIK3R3, SHLD1, PGAP4, PJA2, UTP14A, MYCBP2, ZCRB1, HEXA, CHD7, DNAJA2, CREB3L4, IRF2, CDC123, HSPA6, NCBP2AS2, ENSG00000265888, EFCAB11, AL513320.1, KMT5B,
STK17A, RBM27-POU4F3, TBX6, CAPN10-DT, ENSG00000264630, FDXR, MLYCD, PRPF18, FAM86FP, ISOC2, ATP6V0A2, KCNH6, DAZAP2, SNRNP35, LOC101930100, C5orf15, ZNF449, NUP58, VPS13B, SEC61A2, ADAM22, SCN4A, BTD, ZZZ3, LCNL1,
PSRC1, CNOT1, BFSP1, LSM6, HIPK1, LTAP1, ENSG00000261595, ITGB1, RF02164, APOM, AC008443.4, MAML1, MRM1, MRPL2, UBE2G2, CTTN, ENSG00000182057, PYGM, SF3A3, PSMD14, GPATCH3, EIF5, GTF2IP1, AL353708.3, SOCS5,
MT1X, SNORD27, ARID1A, C21orf58, FOXN3, ENSG00000266997, CARS2, VPS16, WDR55, CXorf38, CHMP2A, GMPPB, DDX11L10, IER2, PBLD, FASN, TPPP, AFG2A, SLC25A39, LINC01775, CKAP2L, LINC02482, CMAS, PKD1P6, EPC2,
GDF5, N4BP2L1, SLC30A6, ZNF700, GLRX5, C2orf15, PANK4, HUWE1, TCF3, CCDC61, TMEM214, PSME3IP1, OPA3, TIMM8B, SACS, PPT1, ZBTB4, ROCK1P1, MON2, FBXL13, AC009126.1, HDAC2, POLR1C, WNT10A, SLC13A3,
RBX1, CYP46A1, ANAPC2, POU2AF3, MAP3K14, ENSG00000255921, ORC1, CYP51A1-AS1, ZNF280A, ASPHD2, DDX42, DNAJB13, AC009133.2, NDUFAB1, NCAPD2, RPS4Y1, TMEM253, SLC25A33, BAIAP2, RPGRIP1L, TBK1, PRTG, BMS1P4, FAM241A, SLC25A20,
LAPTM4B, ZMYM6, INKA1, DMAC1, EBAG9, LDLRAD4, LINC02352, CCDC126, ENSG00000278013, ZBTB24, CYP39A1, SRSF6, FKBP14, TMPO, TMEM167B, NDFIP2-AS1, MT-CO2, ATR, MRPS7, CCDC177, ENSG00000272869, AL513211.1, EXOSC7, TRGV7, CDC25B,
ZNF789, KIFBP, ERRFI1, LOC102724849, MINDY2-DT, FAT1, AC099509.2, DNAJC25-GNG10, UBC, LOC100422399, MIR4505, PRPF6, DSEL-AS1, BIK, MRPL40, LGR4, P2RX6, NOMO3, DYM, MTX1, ZNF672, AC073842.2, TUBB3, RBMS2, ARSB,
SEMA3G, ARV1, ARSH, R3HCC1L, KCNH2, RERE, ZUP1, THRB, ENSG00000269755, HACE1, TRIP11, GOT1-DT, SLC25A51, ZNF646, ZSCAN23, DERL2, ENSG00000256861, CHRAC1, LTBP3, SLC35A2, RPLP0P12, NEIL1, NDUFS6, RNVU1-14, RTRAF,
BKGD, DUSP11, SQLE, ENSG00000227236, SRF, AC087623.2, ATXN2L, H1-5, AC108134.2, CNGA4, PPM1M, U2AF1L4, CCDC144NL, LINC02366, ZNF800, PAPSS1, MAGEF1, API5, LINC02889, CROCCP3, FCGR2A, SIX1, RNU5D-1, PSMD13, NCOA5,
DPM2, CBX8, SMAD6, UBE2V2, TZMP1, VRK3, HILPDA, TUBD1, TUBA3FP, ENSG00000267475, GEMIN4, AC137834.2, ZNF557, SPRED2, PLXNB1, KRABD5, CLASP1, Z82244.2, CAPZA2, AC091045.1, MTCH1, TRIP4, POLR1G, DHX15, ZNF225,
DOP1A, HDAC4, PPP1R16A, ZNF746, LINC00933, VAC14, YRDC, HEXB, ZCCHC9, LNPK, EIF3I, CEP19, NEDD8-MDP1, ENSG00000226747, ZMIZ1-AS1, ATRN, NDUFB2-AS1, TNFAIP3, SYPL2, AC015802.5, HSCB, DPH7, RRS1, CDK9, AP5M1,
ENSG00000253852, ERCC1, STAG1, CPTP, EXD3, SNORD3J, C4orf33, SMG9, WDR76, FBXO38, AC024267.6, GLCE, LAMTOR5-AS1, TMEM126B, ARRDC3, LOC124905013, TIMM17A, GRIPAP1, ENSG00000230185, HSD17B14, ENSG00000252211, LOC101927687, HOMER2, GIPC1, TIGD2
